autosomal dominant Robinow syndrome 1
Rattus norvegicus, Alliance of Genome Resources disease annotations

A Robinow syndrome characterized by autosomal dominant inheritance of dysmorphic features resembling a fetal face, mesomelic limb shortening, hypoplastic external genitalia in males, and renal and vertebral anomalies that has material basis in heterozygous mutation in the WNT5A gene on chromosome 3p.

Identifier: DOID:0060766
Synonyms: DRS1; WNT5A-related condition
Parent terms: is a autosomal dominant disease; is a Robinow syndrome
Evidence codes: IEA electronic annotation

Associated genes (1):
- Wnt5a (Wnt family member 5A): implicated via orthology, IEA based on WNT5A (Hsa)
